# DNA strand elongation (GO:0022616)

Organism: Homo sapiens
Source: miEAA, GO Annotations indirect mature

microRNAs (32):
- hsa-miR-1207-5p
- hsa-miR-1266-5p
- hsa-miR-346
- hsa-miR-3605-5p
- hsa-miR-6776-3p
- hsa-miR-6088
- hsa-miR-138-5p
- hsa-miR-1182
- hsa-miR-7112-3p
- hsa-miR-1226-3p
- hsa-miR-6760-3p
- hsa-miR-422a
- hsa-miR-512-5p
- hsa-miR-3620-3p
- hsa-miR-4733-3p
- hsa-miR-1255b-5p
- hsa-miR-4758-3p
- hsa-miR-1255a
- hsa-miR-4712-3p
- hsa-miR-3064-5p
- hsa-miR-532-5p
- hsa-miR-3682-3p
- hsa-miR-6740-3p
- hsa-miR-335-5p
- hsa-miR-3161
- hsa-miR-498-5p
- hsa-miR-4323
- hsa-miR-143-3p
- hsa-miR-4770
- hsa-miR-193b-3p
- hsa-miR-181a-5p
- hsa-miR-197-3p
